# negative regulation of ossification

Organism: Rattus norvegicus
Source: Gene Ontology annotations
Aspect: biological process
Evidence codes: IDA direct assay; IEA electronic annotation; IMP mutant phenotype; ISO sequence orthology; ISS sequence or structural similarity

Any process that stops, prevents, or reduces the frequency, rate or extent of ossification, the formation of bone or of a bony substance or the conversion of fibrous tissue or of cartilage into bone or a bony substance.

Genes annotated directly (13):
- Dkk1 (dickkopf WNT signaling pathway inhibitor 1): involved in, IMP PMID:21773994; ISO
- Adrb2 (adrenoceptor beta 2): involved in, IMP PMID:16177600
- Mkx (mohawk homeobox): involved in, IMP PMID:27370800
- Cyp27b1 (cytochrome P450, family 27, subfamily b, polypeptide 1): involved in, IMP PMID:32231239
- P2ry2 (purinergic receptor P2Y2): involved in, IDA PMID:12210747
- Vdr (vitamin D receptor): involved in, IMP PMID:32231239
- Ptk2b (protein tyrosine kinase 2 beta): involved in, IMP PMID:17537919; IEA
- Tph1 (tryptophan hydroxylase 1): involved in, IMP PMID:20139991
- Mdk (midkine): involved in, ISS; IEA; ISO
- Sox9 (SRY-box transcription factor 9): involved in, ISS; IEA; ISO
- Sfrp1 (secreted frizzled-related protein 1): acts upstream of or within, ISO | involved in, ISO
- Mir222 (microRNA 222): involved in, IMP PMID:31691506
- Mef2c (myocyte enhancer factor 2C): involved in, ISS; ISO

Genes annotated directly: involved in, IEA; ISO (8):
Smad3, Lrp4, Kremen1, Kremen2, Dlk1, Notch1, Chsy1, Smad6

Genes annotated directly: involved in, ISO (9):
Acvr1b, Acvr2b, Bmp3, Gdf10, Hif1a, Rbpj, Smad2, Smad7, Tmem53

Genes annotated directly: acts upstream of or within, ISO (8):
- Bcl2 (BCL2, apoptosis regulator)
- Calca (calcitonin-related polypeptide alpha)
- Calcr (calcitonin receptor)
- Enpp1 (ectonucleotide pyrophosphatase/phosphodiesterase 1)
- Gfra4 (GDNF family receptor alpha 4)
- Smurf1 (SMAD specific E3 ubiquitin protein ligase 1)
- Sost (sclerostin)
- Tgfb1 (transforming growth factor, beta 1)

Further genes annotated to more specific terms (16):
Ahsg Bcor Ccl3 Ccr1 Ecm1 Fgf23 Gata1 Grem1 Ltbp3 Mepe Nfe2 Pth Rflna Rflnb Srgn Trpm4

Identifier: GO:0030279
Synonyms: down regulation of ossification; down-regulation of ossification; downregulation of ossification; negative regulation of bone biosynthesis; negative regulation of bone formation
Parent terms: is a regulation of ossification; is a negative regulation of multicellular organismal process
Regulates: negatively regulates ossification
Child terms with annotated genes: negative regulation of bone mineralization (20)
